Organism: Homo sapiens
Source: Harmonizome dataset HMDB Metabolites of Enzymes
Set type: metabolite
Association: protein-metabolite associations by manual literature curation
Measurement: association by literature curation

Genes (34):
APOA1, APOA4, APOA5, APOB, APOC3, APOE, CD36, CEL, CES1, CETP, CPT1A, CPT1B, CPT2, DGAT1, DGAT2, LIPA, LIPC, LIPE, LIPF, LIPG, LPL, MGLL, MOGAT1, MOGAT2, MOGAT3,
MTTP, P4HB, PLB1, PNLIP, PNLIPRP1, PNLIPRP2, PNPLA3, PNPLA4, SLC27A1

Gene list: TG(20:3(5Z,8Z,11Z)/20:2n6/o-18:0)
Link: http://www.hmdb.ca/metabolites/HMDB51192
